GO term: virus receptor activity
Species: Homo sapiens
Database: Gene Ontology annotations
Description: Combining with a virus component and mediating entry of the virus into the cell.
Identifier: GO:0001618
Synonyms: viral receptor activity
Parent terms: is a exogenous protein binding
Aspect: molecular function
Evidence codes: IBA biological aspect of ancestor; IDA direct assay; IEA electronic annotation; IMP mutant phenotype; ISS sequence or structural similarity; NAS non-traceable author statement; TAS traceable author statement

Genes annotated directly (37):
- PVR (PVR cell adhesion molecule): enables, IBA
- DPP4 (dipeptidyl peptidase 4): enables, IDA PMID:23486063
- PLSCR1 (phospholipid scramblase 1): enables, IMP PMID:21806988
- SLAMF1 (signaling lymphocytic activation molecule family member 1): enables, IDA (occurs in plasma membrane) PMID:10972291
- CD209 (CD209 molecule): enables, IDA PMID:22156524; IDA PMID:24623090; IEA
- SIVA1 (SIVA1 apoptosis inducing factor): enables, ISS; IEA
- CLDN9 (claudin 9): enables, IMP PMID:20375010; IBA
- ACE2 (angiotensin converting enzyme 2): enables, IDA PMID:16051304; IDA PMID:18343844; IMP PMID:24227843; IDA PMID:33000221; 6 more
- VLDLR (very low density lipoprotein receptor): enables, IMP PMID:41162706
- NECTIN1 (nectin cell adhesion molecule 1): enables, IDA (part of symbiont entry into host cell) PMID:22146396; IDA (part of symbiont entry into host cell) PMID:25231300; IDA (part of symbiont entry into host cell) PMID:28542478; IDA (part of symbiont entry into host cell) PMID:34587223; 2 more
- CLDN1 (claudin 1): enables, IMP PMID:20375010; IBA
- CD4 (CD4 molecule): enables, IDA (part of symbiont entry into host cell) PMID:9641677; IBA
- AXL (AXL receptor tyrosine kinase): enables, IDA PMID:22156524
- ILF3 (interleukin enhancer binding factor 3): enables, IDA PMID:21123651
- CLDN6 (claudin 6): enables, IMP PMID:20375010; IBA
- CXCR4 (C-X-C motif chemokine receptor 4): enables, TAS PMID:10228019
- MYH10 (myosin heavy chain 10): enables, IDA (occurs in cell surface) PMID:25428876
- SLC7A1 (solute carrier family 7 member 1): enables, IEA
- SLC20A2 (solute carrier family 20 member 2): enables, IMP PMID:12205090; IMP PMID:15955065
- GPR15 (G protein-coupled receptor 15): enables, IDA PMID:15650194
- CLEC5A (C-type lectin domain containing 5A): enables, IDA PMID:18496526; IBA; IEA
- XPR1 (xenotropic and polytropic retrovirus receptor 1): enables, IEA
- NECTIN2 (nectin cell adhesion molecule 2): enables, TAS PMID:11602758
- CCR5 (C-C motif chemokine receptor 5): enables, TAS PMID:10228019
- CLEC4M (C-type lectin domain family 4 member M): enables, IDA PMID:15496474; IMP PMID:15496474; IDA PMID:24623090; IEA
- HYAL2 (hyaluronidase 2): enables, IDA in interaction with taxon 11746 PMID:11296287; IDA PMID:16191204; IEA
- DAG1 (dystroglycan 1): enables, IDA PMID:22156524
- BSG (basigin (Ok blood group)): enables, IMP PMID:20147391
- CR2 (complement C3d receptor 2): enables, NAS PMID:2827171
- CD81 (CD81 molecule): enables, IMP PMID:20375010
- MYH9 (myosin heavy chain 9): enables, IDA (occurs in cell surface) PMID:20944748
- CD55 (CD55 molecule (Cromer blood group)): enables, IDA PMID:7525274
- TYRO3 (TYRO3 protein tyrosine kinase): enables, IDA PMID:22156524
- LRP4 (LDL receptor related protein 4): enables, IMP PMID:41162706
- HAVCR1 (hepatitis A virus cellular receptor 1): enables, IDA PMID:21536871; IBA
- LRP1 (LDL receptor related protein 1): enables, IMP PMID:41162706
- CLEC4G (C-type lectin domain family 4 member G): enables, IDA PMID:22156524

Shown not to apply (3):
- ACE2 : enables, IDA PMID:33077916
- HYAL1 (hyaluronidase 1): enables, IDA in interaction with taxon 11746 PMID:11296287
- HYAL3 (hyaluronidase 3): enables, IDA in interaction with taxon 11746 PMID:11296287
